PFOCR Pathways 2023
Organism: Homo sapiens
Source: Enrichr
Each entry lists genes read from a pathway figure of a published paper.

PMC2905627 F7: RET, CREB1, ATF1, GDNF, CDK2, GRB2, GFRA1, ATF1-PS
PMC4102824 F1: AR, PNMT, TH, SPR, DBH, COMT
PMC2907875 F8: RARB, NRG1, STXBP6, SPRY1, BMP6
PMC2908510 F3: AR, IRS1, CSF1, IRS2, ERBB2, GAB2, IGF1, EGFR
PMC2908618 F7: CXCL12, LSP1, MAPKAPK2, CXCR4, PDCD4, PDK1, MTOR, PDK2
PMC3870610 F8: SMAD5, AMHR2, SMAD4, SMAD1, AMH
PMC2909654 F5: FECH, ALAD, CPS1, UROD, UROS, ASL, OTC, PPOX
PMC3621754 F6: MUC1, RELA, STAT1, STAT3, TRADD, TRAF2
PMC2910728 F6: BBC3, SMAD3, ACVR1, CDKN2A, APAF1, CDK4, E2F1, FSHR
PMC2911128 F1: RHEB, BAD, DEPTOR, MTOR, MDM2
PMC6476316 F4: ACVRL1, BMPR2, SMAD4, DROSHA, ENG, SMAD9
PMC2911501 F3: BAD, BAX, PTEN, TSC2, TSC1, PDK1, EIF4E, MTOR
PMC2912204 F1: RHEB, PTEN, TSC2, TSC1, PDK1, MTOR
PMC3865984 F2: ATG101, RB1CC1, ULK1, MTOR, ATG13
PMC2912554 F6: SMAD3, SMAD2, CDK6, CDK4, MDM2
PMC4367433 F2: UFL1, UFM1, UBA5, UFC1, UFSP2
PMC2913455 F7: FGR, LYN, SYK, BTK, HCK, ICAM1, CD44
PMC2913631 F3: SETDB1, WNT5A, CHD7, TAB2, NLK
PMC2913704 F6: TGFB1, SMAD3, SMAD2, NOTCH1, SMAD4
PMC2915454 F4: ABCG8, NPC1L1, MTTP, ABCG5, ACAT3, ACAT2
PMC2917906 F1: MMP13, ADAMTS5, RELA, MMP3, BMAL1, RUNX2
PMC2919370 F4: FANCI, FANCA, FANCE, ATR, ATRIP
PMC2920482 F1: STAT2, IRF3, IRF9, TRAF3, IRF7, TYK2, IFNAR1, IFNAR2
PMC2920679 F1: FBXW7, RHEB, TSC2, TSC1, MTOR
PMC2921082 F1: IRS1, IRS2, TSC2, TSC1, MTOR
PMC2921082 F4: GSK3B, IRS1, IRS2, TSC2, TSC1, MTOR
PMC2921256 F1: EPO, VHL, BNIP3, TGFA, MTOR, EGFR
PMC2921274 F2: SRC, CDH1, HRAS, EPHA2, EPHB2
PMC2921989 F2: RHEB, IGFBP3, BAX, IGF1, PDK1, MDM2, PDK2
PMC2922498 F2: RAD51C, RAD51, POLN, XRCC4, MRE11, LIG4, BRCA1, PALB2
PMC4090290 F1: EGF, STAT3, TGFA, MTOR, EGFR, JAK2
PMC2923430 F9: C5, C6, C7, MASP1, C9, TCN1, C2, C3
PMC5908849 F5: ACD, RPIA, RPE, TKT, LAT, FRK
PMC2923738 F4: PIGQ, GRAP, PGK2, GAPDH-PS15, KIN, GAPDH, GPI
PMC2923990 F7: TLR2, MYD88, SYK, CARD9, BCL10, TLR4
PMC3532456 F3: STAT3, JAK3, TYK2, JAK1, IL13RA1, IL13RA2, JAK2
PMC2924648 F3: PAK1, APC, PTEN, PVR, EGFR, DOCK2
PMC2925066 F1: ENDOG, DIABLO, APAF1, FAS, HTRA2, BAX, FADD, BID
PMC7246870 F5: IL1A, CXCL10, MAPKAP1, MAK, FOS, TLR4, UBE2N
PMC3457779 F1: JUN, BAD, BCL2, BAX, FADD, FYN, GRB2
